Organism: Mus musculus
Source: Gene Ontology annotations
Aspect: cellular component
Further genes annotated only to more specific terms: 6528
Evidence codes: IEA electronic annotation

Genes annotated directly: located in, IEA (6):
Ttc5 Suox Trap1 Mettl17 Brca1 Txndc5

GO term: intracellular organelle lumen
An organelle lumen that is part of an intracellular organelle.
Identifier: GO:0070013
Parent terms: is a organelle lumen; part of intracellular organelle
Child terms with annotated genes: mitochondrial matrix (446); vacuolar lumen (39); endoplasmic reticulum lumen (146); Golgi lumen (30); endosome lumen (15); microbody lumen (38); organelle envelope lumen (110); nuclear lumen (5894); cytoplasmic vesicle lumen (26); endocytic vesicle lumen (3); endosomal intralumenal vesicle lumen (1)
